Disease: autosomal dominant intellectual developmental disorder 66
Species: Rattus norvegicus
Database: Rat Genome Database disease ontology annotations
Description: An autosomal dominant intellectual developmental disorder characterized by global developmental delay with mildly to moderately impaired intellectual development and mild speech delay that has material basis in heterozygous mutation in the ATP2B1 gene on chromosome 12q21.
Identifier: DOID:0061039
Synonyms: ATP2B1-RELATED DISORDER; autosomal dominant mental retardation 66; MRD66
Parent terms: is a autosomal dominant intellectual developmental disorder
Evidence codes: ISO sequence orthology

Genes annotated directly (1):
- Atp2b1 (ATPase plasma membrane Ca2+ transporting 1): ISO from OMIM; ISO from ClinVar PMID:15178683
